Organism: Mus musculus
Source: Enrichr library MGI Mammalian Phenotype Level 4 2024
Set type: genes associated with a phenotype
Resource: http://www.informatics.jax.org/

Genes (61):
Acan, Acvr1, Ank, Bmpr1b, Bpnt2, C1rl, Cacna1s, Chkb, Chtop, Cnpy2, Col1a2, Col9a2, Cpap, Crebbp, Cyp27b1, Dnase1l2, Duoxa2, Dym, Enpp1, Errfi1, Fbn2, Fgf9, Fgr, G6pc1, Gsc,
Hoxd10, Hoxd12, Hspg2, Ids, Ihh, Il6st, Kcnn4, Lama2, Lrrk1, Ltbp3, Mapkapk2, Mmp14, Nsun2, Pepd, Phex, Pitx1, Prg4, Rhobtb3, Sbsn, Shh, Sik3, Slc25a21, Slc26a2, Smad3, Smoc1,
Ssbp2, Sumf1, Syvn1, Tent5a, Thra, Tnf, Trabd2b, Tram2, Ube2g1, Ube2n, Wnt9a

Set: Abnormal Joint Morphology MP:0002932
